Organism: Candida albicans SC5314
Source: Gene Ontology annotations
Aspect: biological process
Evidence codes: IBA biological aspect of ancestor; IEA electronic annotation; IGI genetic interaction; IPI physical interaction

Genes annotated directly (7):
- CAALFM_C102410CA (uncharacterized protein): acts upstream of or within, IEA | involved in, IBA
- CAALFM_C112530CA (uncharacterized protein): acts upstream of or within, IEA | involved in, IBA
- CAALFM_C500080CA (coatomer subunit epsilon): acts upstream of or within, IEA
- ERD1 (Erd1p): acts upstream of or within, IEA
- SEC20 (Sec20p): acts upstream of or within, IPI with CGD:CAL0002968 PMID:12471444 | involved in, IBA
- TIP20 (Tip20p): acts upstream of or within, IPI with CGD:CAL0002968 PMID:12471444 | involved in, IBA
- UFE1 (Ufe1p): acts upstream of or within, IGI with SGD:S000005601 PMID:12471444 | involved in, IBA

Genes annotated directly: involved in, IBA (16):
ERV46, SEC22, NEO1, CAALFM_C602680WA, CAALFM_C703800WA, GEA2, RET2, SEC27, CAALFM_CR06520CA, YPT53, CAALFM_C304780CA, CAALFM_C301720CA, CAALFM_C406810CA, CAALFM_C109750WA, CAALFM_CR03600CA, CAALFM_C202000WA

GO term: retrograde vesicle-mediated transport, Golgi to endoplasmic reticulum
The directed movement of substances from the Golgi back to the endoplasmic reticulum, mediated by vesicles bearing specific protein coats such as COPI or COG.
Identifier: GO:0006890
Synonyms: cis-Golgi to rough endoplasmic reticulum transport; cis-Golgi to rough endoplasmic reticulum vesicle-mediated transport; cis-Golgi to rough ER transport; cis-Golgi to rough ER vesicle-mediated transport; retrograde (Golgi to ER) transport; retrograde transport, Golgi to endoplasmic reticulum
Parent terms: is a Golgi vesicle transport
